signal recognition particle binding
Rattus norvegicus, Gene Ontology annotations

Binding to a signal recognition particle.

Identifier: GO:0005047
Parent terms: is a ribonucleoprotein complex binding
Aspect: molecular function
Evidence codes: IBA biological aspect of ancestor; IEA electronic annotation; ISO sequence orthology

Genes annotated directly (6):
- Srp72 (signal recognition particle 72): enables, ISO
- Derl3 (derlin 3): enables, ISO
- Derl1 (derlin 1): enables, ISO
- Srpra (SRP receptor subunit alpha): enables, IEA
- Srp68 (signal recognition particle 68): enables, IEA; ISO
- Derl2 (derlin 2): enables, IBA; ISO
